Organism: Homo sapiens
Source: Harmonizome dataset HuGE Navigator Gene-Phenotype Associations
Set type: phenotype
Association: gene-phenotype associations by automated GWAS curation
Measurement: genetic association by text-mining

Genes (141):
- CCR5 (C-C motif chemokine receptor 5)
- CCND1 (cyclin D1)
- KIR2DL1 (killer cell immunoglobulin like receptor, two Ig domains and long cytoplasmic tail 1)
- EZH2 (enhancer of zeste 2 polycomb repressive complex 2 subunit)
- KIR2DS4 (killer cell immunoglobulin like receptor, two Ig domains and short cytoplasmic tail 4 (gene/pseudogene))
- CXCL8 (C-X-C motif chemokine ligand 8)
- XPC (XPC complex subunit, DNA damage recognition and repair factor)
- MYC (MYC proto-oncogene, bHLH transcription factor)
- PVT1 (Pvt1 oncogene)
- CFHR5 (complement factor H related 5)
- KIR2DL3 (killer cell immunoglobulin like receptor, two Ig domains and long cytoplasmic tail 3)
- ERCC5 (ERCC excision repair 5, endonuclease)
- KIR2DL4 (killer cell immunoglobulin like receptor, two Ig domains and long cytoplasmic tail 4)
- HLA-B (major histocompatibility complex, class I, B)
- HRAS (HRas proto-oncogene, GTPase)
- MTHFD2 (methylenetetrahydrofolate dehydrogenase (NADP+ dependent) 2, methenyltetrahydrofolate cyclohydrolase)
- CBS (cystathionine beta-synthase)
- GSTP1 (glutathione S-transferase pi 1)
- IL10 (interleukin 10)
- KIR2DL2 (killer cell immunoglobulin like receptor, two Ig domains and long cytoplasmic tail 2)
- BHMT (betaine--homocysteine S-methyltransferase)
- XRCC4 (X-ray repair cross complementing 4)
- CFH (complement factor H)
- KIR3DL2 (killer cell immunoglobulin like receptor, three Ig domains and long cytoplasmic tail 2)
- BCL2L2 (BCL2 like 2)
- KIR3DL1 (killer cell immunoglobulin like receptor, three Ig domains and long cytoplasmic tail 1)
- IL4 (interleukin 4)
- MTR (5-methyltetrahydrofolate-homocysteine methyltransferase)
- HLA-DQA1 (major histocompatibility complex, class II, DQ alpha 1)
- WRN (WRN RecQ like helicase)
- MSH2 (mutS homolog 2)
- HLA-DQB1 (major histocompatibility complex, class II, DQ beta 1)
- IL2 (interleukin 2)
- MTRR (5-methyltetrahydrofolate-homocysteine methyltransferase reductase)
- ERCC2 (ERCC excision repair 2, TFIIH core complex helicase subunit)
- MTHFR (methylenetetrahydrofolate reductase)
- MC1R (melanocortin 1 receptor)
- KIR2DL5B (killer cell immunoglobulin like receptor, two Ig domains and long cytoplasmic tail 5B)
- LMO2 (LIM domain only 2)
- LTA (lymphotoxin alpha)
- APEX1 (apurinic/apyrimidinic endodeoxyribonuclease 1)
- VDR (vitamin D receptor)
- BRCA1 (BRCA1 DNA repair associated)
- CCL5 (C-C motif chemokine ligand 5)
- BCL2L1 (BCL2 like 1)
- GSTM3 (glutathione S-transferase mu 3)
- CYP21A2 (cytochrome P450 family 21 subfamily A member 2)
- LPXN (leupaxin)
- GSTM1 (glutathione S-transferase mu 1)
- BCL2A1 (BCL2 related protein A1)
- ALDH1L1 (aldehyde dehydrogenase 1 family member L1)
- BCL7A (BAF chromatin remodeling complex subunit BCL7A)
- KIR3DS1 (killer cell immunoglobulin like receptor, three Ig domains and short cytoplasmic tail 1)
- BCL2 (BCL2 apoptosis regulator)
- CYP1B1 (cytochrome P450 family 1 subfamily B member 1)
- HLA-DPB1 (major histocompatibility complex, class II, DP beta 1)
- RIPK2 (receptor interacting serine/threonine kinase 2)
- GSTT1 (glutathione S-transferase theta 1)
- KIR2DS5 (killer cell immunoglobulin like receptor, two Ig domains and short cytoplasmic tail 5)
- GGH (gamma-glutamyl hydrolase)
- BCL2L11 (BCL2 like 11)
- CYP1A2 (cytochrome P450 family 1 subfamily A member 2)
- ZFP91 (ZFP91 zinc finger protein, atypical E3 ubiquitin ligase)
- KIR2DS3 (killer cell immunoglobulin like receptor, two Ig domains and short cytoplasmic tail 3)
- CD55 (CD55 molecule (Cromer blood group))
- CFLAR (CASP8 and FADD like apoptosis regulator)
- ERCC1 (ERCC excision repair 1, endonuclease non-catalytic subunit)
- PRKAA2 (protein kinase AMP-activated catalytic subunit alpha 2)
- NAT2 (N-acetyltransferase 2)
- KIR2DP1 (killer cell immunoglobulin like receptor, two Ig domains pseudogene 1)
- RAD23B (RAD23 nucleotide excision repair protein B)
- CXCR5 (C-X-C motif chemokine receptor 5)
- PIM1 (Pim-1 proto-oncogene, serine/threonine kinase)
- NAT1 (N-acetyltransferase 1)
- NBN (nibrin)
- TNF (tumor necrosis factor)
- SLC19A1 (solute carrier family 19 member 1)
- MGMT (O-6-methylguanine-DNA methyltransferase)
- HLA-DRB1 (major histocompatibility complex, class II, DR beta 1)
- BRCA2 (BRCA2 DNA repair associated)
- KIR2DS2 (killer cell immunoglobulin like receptor, two Ig domains and short cytoplasmic tail 2)
- TYMS (thymidylate synthetase)
- CD46 (CD46 molecule)
- CXCL12 (C-X-C motif chemokine ligand 12)
- BCL10 (BCL10 immune signaling adaptor)
- CD40 (CD40 molecule)
- BCL7C (BAF chromatin remodeling complex subunit BCL7C)
- KRAS (KRas proto-oncogene, GTPase)
- AICDA (activation induced cytidine deaminase)
- CFHR1 (complement factor H related 1)
- RAG1 (recombination activating 1)
- XRCC2 (X-ray repair cross complementing 2)
- TCN1 (transcobalamin 1)
- FCGR3B (Fc gamma receptor IIIb)
- SHMT1 (serine hydroxymethyltransferase 1)
- CCR2 (C-C motif chemokine receptor 2)
- BCL6 (BCL6 transcription repressor)
- CYP2E1 (cytochrome P450 family 2 subfamily E member 1)
- TP53I3 (tumor protein p53 inducible protein 3)
- KIR2DL5A (killer cell immunoglobulin like receptor, two Ig domains and long cytoplasmic tail 5A)
- IL1RN (interleukin 1 receptor antagonist)
- KIR2DS1 (killer cell immunoglobulin like receptor, two Ig domains and short cytoplasmic tail 1)
- ERCC4 (ERCC excision repair 4, endonuclease catalytic subunit)
- DEFB126 (defensin beta 126)
- KIR3DL3 (killer cell immunoglobulin like receptor, three Ig domains and long cytoplasmic tail 3)
- BAX (BCL2 associated X, apoptosis regulator)
- PON1 (paraoxonase 1)
- C6orf15 (chromosome 6 open reading frame 15)
- PRKAG3 (protein kinase AMP-activated non-catalytic subunit gamma 3)
- MBD2 (methyl-CpG binding domain protein 2)
- CYP2C9 (cytochrome P450 family 2 subfamily C member 9)
- EPHX1 (epoxide hydrolase 1)
- PSMB1 (proteasome 20S subunit beta 1)
- FCGR3A (Fc gamma receptor IIIa)
- TNFRSF14 (TNF receptor superfamily member 14)
- MTHFS (methenyltetrahydrofolate synthetase)
- C1QA (complement C1q A chain)
- XRCC3 (X-ray repair cross complementing 3)
- DCK (deoxycytidine kinase)
- FCGR2A (Fc gamma receptor IIa)
- TP53 (tumor protein p53)
- CX3CR1 (C-X3-C motif chemokine receptor 1)
- ETS1 (ETS proto-oncogene 1, transcription factor)
- KIR3DP1 (killer cell immunoglobulin like receptor, three Ig domains pseudogene 1)
- HLA-A (major histocompatibility complex, class I, A)
- MASP2 (MBL associated serine protease 2)
- NRAS (NRAS proto-oncogene, GTPase)
- MBP (myelin basic protein)
- MBL2 (mannose binding lectin 2)
- FCGR2B (Fc gamma receptor IIb)
- RIPK1 (receptor interacting serine/threonine kinase 1)
- NQO1 (NAD(P)H quinone dehydrogenase 1)
- XRCC1 (X-ray repair cross complementing 1)
- BCL2L10 (BCL2 like 10)
- IL12B (interleukin 12B)
- BRAF (B-Raf proto-oncogene, serine/threonine kinase)
- MLH1 (mutL homolog 1)
- LIG4 (DNA ligase 4)
- IL12A (interleukin 12A)
- FPGS (folylpolyglutamate synthase)
- CYP1A1 (cytochrome P450 family 1 subfamily A member 1)

Gene list: Lymphoma, Follicular
